Relations of Homo sapiens ZNF184 in MSigDB transcription factor motif sets, through Pathway Commons

ZNF184 has its expression controlled by ATF2; ATF3; CREB1; E4F1; ELK1; ETS1; GABPA; GABPB1; GABPB2; HNF1A; JUN; LEF1; PAX2; STAT5A.